Cell type: Gc, NA
Species: Homo sapiens
Database: singleCellBase
Papers: Intra-and Inter-cellular Rewiring of Human Colon during Uicerative Colitis
Tissue: NA

Markers, PMID 31348891 (36):
- TCL6 (T cell leukemia/lymphoma 6)
- HTR3A (5-hydroxytryptamine receptor 3A)
- RP11-960L18.1
- CD19 (CD19 molecule)
- CTA-250D10.23
- CD72 (CD72 molecule)
- PAX5 (paired box 5)
- SUGCT (succinyl-CoA:glutarate-CoA transferase)
- SERPI9
- TCL1A (TCL1 family AKT coactivator A)
- BLK (BLK proto-oncogene, Src family tyrosine kinase)
- CXCR5 (C-X-C motif chemokine receptor 5)
- BFSP2 (beaded filament structural protein 2)
- P2RX5 (purinergic receptor P2X 5)
- CD79B (CD79b molecule)
- RP11-138I18.2
- RP11-164H13.1
- AC096559.1
- MS4A1 (membrane spanning 4-domains A1)
- AC079767.
- GPR18 (G protein-coupled receptor 18)
- CD79A (CD79a molecule)
- VPREB3 (V-set pre-B cell surrogate light chain 3)
- CD22 (CD22 molecule)
- BACH2 (BACH transcriptional regulator 2)
- RGS13 (regulator of G protein signaling 13)
- IL21R (interleukin 21 receptor)
- FCRL3 (Fc receptor like 3)
- AC023590.1
- FCRL1 (Fc receptor like 1)
- FCRLA (Fc receptor like A)
- GCSAM (germinal center associated signaling and motility)
- ANK1 (ankyrin 1)
- CD74 (CD74 molecule)
- AICDA (activation induced cytidine deaminase)
- DTX1 (deltex E3 ubiquitin ligase 1)
